Organism: Homo sapiens
Source: Harmonizome dataset Reactome Pathways 2024
Set type: pathway
Association: protein-pathway associations from curated pathways
Measurement: association by literature curation

Genes (9):
- OAS2 (2'-5'-oligoadenylate synthetase 2)
- PDE12 (phosphodiesterase 12)
- RNASEL (ribonuclease L)
- OAS1 (2'-5'-oligoadenylate synthetase 1)
- RIGI (RNA sensor RIG-I)
- FLNA (filamin A)
- ABCE1 (ATP binding cassette subfamily E member 1)
- OAS3 (2'-5'-oligoadenylate synthetase 3)
- OASL (2'-5'-oligoadenylate synthetase like)

Gene set: OAS antiviral response
Link: https://reactome.org/PathwayBrowser/#/R-HSA-8983711
